GO term: protein localization to heterochromatin
Species: Drosophila melanogaster
Database: Gene Ontology annotations
Description: Any process in which a protein is transported to, or maintained at, a part of a chromosome that is organized into heterochromatin.
Identifier: GO:0097355
Synonyms: protein localisation to heterochromatin
Parent terms: is a protein localization to chromatin
Aspect: biological process
Evidence codes: IMP mutant phenotype

Genes annotated directly (1):
- Gas41 (Gas41): involved in, IMP PMID:25323651
